Disease: coenzyme Q10 deficiency, primary, 1
Species: Homo sapiens
Database: GenCC gene-disease validity submissions
Identifier: MONDO:0011829

Genes (1):
- COQ2 (coenzyme Q2, polyprenyltransferase): strong (autosomal recessive, Labcorp Genetics (formerly Invitae)) PMID:16400613 PMID:17374725; definitive (autosomal recessive, G2P) PMID:17332895
